GO term: microtubule-based process
Species: Gallus gallus
Database: Gene Ontology annotations
Description: Any cellular process that depends upon or alters the microtubule cytoskeleton, that part of the cytoskeleton comprising microtubules and their associated proteins.
Identifier: GO:0007017
Parent terms: is a cellular process
Child terms with annotated genes: microtubule cytoskeleton organization (395); microtubule-based movement (243); microtubule organizing center organization (66); spindle elongation (9); spindle midzone assembly (8)
Aspect: biological process
Further genes annotated only to more specific terms: 518
Evidence codes: IBA biological aspect of ancestor; IEA electronic annotation

Genes annotated directly (2):
- KIFC2 (kinesin family member C2): involved in, IBA
- KIF25 (kinesin family member 25): involved in, IBA

Genes annotated directly: involved in, IEA (40):
LOC100858984, TUBE1, DYL1, P09642, TUBA4AL, HTT, LOC100857858, PAFAH1B1, DNAL4, DCTN2, P09652, P09203, P09645, TUBB2B, LOC100859737, P09643, TUB5A, TUBG1, TUBB1, DNAJB13, TUBA8B, TUBAL3, TUBB, P09206, TUBA1A,
POC1A, P09644, RSPH1, DYL2, TUBA3E, A0A1L1RJP8, TUBA8A, A0A3Q2U7S4, A0A8V0XVF0, TUBD1, TUBB3, TUBB2A, TUBB6, DYNLL2, TUBB4B
